Organism: Drosophila melanogaster
Source: FlyBase phenotype annotations (phenotypic class, or the anatomical structure affected)

Genes whose perturbation gives this phenotype (18):
- swa (swallow): swa<unspecified>
- osk (oskar): osk<unspecified>
- rl (rolled): rl<Sem> (maternal effect) PMID:8124723
- vls (valois): vls<unspecified> (maternal effect)
- kni (knirps): kni<IIIE48>
- fs(1)N (female sterile (1) Nasrat): fs(1)N<12> PMID:1651183
- stau (staufen): stau<unspecified>
- put (punt): put<51> (heat sensitive) PMID:9504926; put<62> (heat sensitive) PMID:9504926; put<88> (heat sensitive) PMID:9504926; 1 more
- Raf (Raf oncogene): Raf<7> (non-rescuable maternal effect) PMID:3926563; Raf<5> PMID:3926563; Raf<6> PMID:3926563
- bcd (bicoid): bcd<unspecified>
- nanos (nanos): nanos<unspecified>; nanos<L7>
- psq (pipsqueak): psq<P1>; psq<P4> (maternal effect) PMID:8306882; psq<RV34a> (maternal effect) PMID:8306882; 2 more
- pum (pumilio): pum<unspecified>
- vas (vasa): vas<unspecified>
- Pcl (Polycomblike): Pcl<unspecified>
- tud (tudor): tud<unspecified> (maternal effect)
- Pc (Polycomb): Pc<unspecified>
- alb (alberich): alb<404>

Phenotype: embryonic abdominal segment 10
Any abdominal segment 10 of the embryo.
Identifier: FBbt:00000182
Parent terms: is a abdominal segment 10; is a embryonic terminal segment; part of embryonic telson
